# Axonal degeneration

Organism: Homo sapiens
Source: Human Phenotype Ontology gene annotations

Genes with this phenotype in their diseases (23):
- ABCD1 (ATP binding cassette subfamily D member 1): Adrenomyeloneuropathy (ORPHA:139399, very frequent)
- APTX (aprataxin): ataxia, early-onset, with oculomotor apraxia and hypoalbuminemia (OMIM:208920)
- CTDP1 (CTD phosphatase 1): congenital cataracts-facial dysmorphism-neuropathy syndrome (OMIM:604168)
- CYP27A1 (cytochrome P450 family 27 subfamily A member 1): Cerebrotendinous xanthomatosis (ORPHA:909, occasional)
- DNM2 (dynamin 2): Charcot-Marie-Tooth disease dominant intermediate B (OMIM:606482)
- ERCC6 (ERCC excision repair 6, chromatin remodeling factor): De Sanctis-Cacchione syndrome (OMIM:278800, 1/2)
- FLVCR1 (FLVCR choline and heme transporter 1): Posterior column ataxia-retinitis pigmentosa syndrome (ORPHA:88628, frequent)
- GDAP1 (ganglioside induced differentiation associated protein 1): Charcot-Marie-Tooth disease type 4A (OMIM:214400)
- GJB1 (gap junction protein beta 1): Charcot-Marie-Tooth disease X-linked dominant 1 (OMIM:302800)
- IGHMBP2 (immunoglobulin mu DNA binding protein 2): Charcot-Marie-Tooth disease axonal type 2S (OMIM:616155); autosomal recessive distal spinal muscular atrophy 1 (OMIM:604320)
- LAMA2 (laminin subunit alpha 2): muscular dystrophy, limb-girdle, autosomal recessive 23 (OMIM:618138, 1/1)
- LMNA (lamin A/C): Charcot-Marie-Tooth disease type 2B1 (ORPHA:98856, very frequent)
- LRSAM1 (leucine rich repeat and sterile alpha motif containing 1): Charcot-Marie-Tooth disease axonal type 2P (OMIM:614436)
- NAGA (alpha-N-acetylgalactosaminidase): alpha-N-acetylgalactosaminidase deficiency type 2 (OMIM:609242)
- REEP1 (receptor accessory protein 1): spinal muscular atrophy, distal, autosomal recessive, 6 (OMIM:620011, 2/2)
- SEPTIN9 (septin 9): amyotrophic neuralgia (OMIM:162100)
- SERPING1 (serpin family G member 1): hereditary angioedema with C1Inh deficiency (OMIM:106100, 1/1)
- SETX (senataxin): amyotrophic lateral sclerosis type 4 (OMIM:602433)
- SH3TC2 (SH3 domain and tetratricopeptide repeats 2): Charcot-Marie-Tooth disease type 4C (OMIM:601596)
- SLC25A21 (solute carrier family 25 member 21): mitochondrial DNA depletion syndrome 18 (OMIM:618811, 1/1)
- TFG (trafficking from ER to golgi regulator): hereditary motor and sensory neuropathy, Okinawa type (OMIM:604484)
- TRIM2 (tripartite motif containing 2): Charcot-Marie-Tooth disease type 2R (OMIM:615490)
- TXN2 (thioredoxin 2): Combined oxidative phosphorylation defect type 29 (ORPHA:478029, very frequent); combined oxidative phosphorylation deficiency 29 (OMIM:616811)

Identifier: HP:0040078
Parent terms: is a Peripheral axonal degeneration
